Organism: Homo sapiens
Source: ChEA3 tissue library, ovary
Content: genes co-expressed with the factor in samples of this tissue

Co-expressed genes (300):
PGAM5P1 RP11-99E15.3 NKX2-2 RFPL2 RP11-735A19.2 ALG1L3P LMNTD2 CTD-2533K21.3 NONOP2 TMC6 NXT1P1 RP11-206P5.2 MTND3P4 PRAMEF12 ZNF317P1 SLC9A3P1 ACHE SPHAR PCMTD1P2 DMRTC2 MOS RP11-560G2.2 FOXN3P1 PCMTD1P1 BTF3P10
AC096582.9 SAA3P DCP1B RAMP3 HOXD12 RP11-278L15.6 LRFN5 RP11-342M1.7 JUND SAPCD2P3 BSCL2 SKA1 SLITRK2 LIN28AP1 TGM7 POM121L1P OXCT2P1 NPBWR1 AC098831.4 VAX1 CICP19 RP11-546B8.6 FBRSL1 UNC5A PAICSP5
CPAMD8 CATSPER4 ZMYND15 NR2E1 AC083875.2 AKAP6 CYCSP45 SF3B3 SRSF7 RTP2 H4C12 APOA4 RP11-332L8.1 FCAR CD72 BMF RP5-875H3.2 SPSB2 C6orf89 BRAF ZNF675 RP11-65E22.2 THAP12P9 EEF1A1P13 RP11-753B7.2
PEX16 MGAT4C MSANTD1 VPS25 ZNRF2P2 ELMO2 PIF1 ODR4 PEX14 MIGA1 TAC4 OVOL2 CUX2 KRR1 TOX3 CLIP1 KB-1592A4.16 RP5-966M1.6 C10orf71 AC130360.7 RPL36P2 RP11-475E11.9 OR2C1 ZNF773 RP1-37E16.12
RP11-136C24.3 SH2B1 SH2B2 RP11-820K3.4 CRP IWS1 CEBPB PPP1R13L GLTPD2 PCDHGC5 NMRK1 AC003005.4 SCAF1 RP11-401E5.2 RPLP0P2 KCNN2 MGMT LLNLR-304A6.2 TOMM22 IGKV2OR22-4 ARHGEF4 AMD1P4 RP11-697E2.9 DNM1P47 XDH
SYT6 SMC1A KRTAP5-9 RP11-30B1.1 H3P4 RANP8 DNAJC24 RP11-481A20.8 CPN1 TPI1P1 RP11-445J14.1 FAM78A RBSN RP3-342P20.2 MTCO3P11 EYA4 AC255093.1 DAB1 PLPP2 RPS15AP16 CYP2T3P GAPDHP76 RP4-591B8.2 RWDD2A RP11-34P13.15
MEFV AC241585.1 PPP1R14D RP11-540D14.8 PRODH2 MYL5 NKAIN3 FOXN3 DNAL1 GRAPL RBMY2FP TXLNGY UGT1A7 TUT4 RP4-800G7.2 PTPRA H2AC15 PQBP1 NEU4 AC009237.8 AC006994.1 RCSD1 TSSC4 ZC3H12C RP11-428L21.2
PMFBP1 SCX ZNF366 RP11-162P23.2 AC129778.2 PHYHIP ENPP6 SLC13A5 GNPTAB RP11-270M14.1 TGM1 IQSEC1 DEFA1 BNIP3P1 GBP5 RP11-307N16.6 CTD-2235C13.1 ACACA RP11-655B23.1 MAPK8IP2 ACTG1P3 CROCCP4 PILRA PCDHB19P RPL12P24
KISS1R FANCC RP11-347C12.3 SPATA2P1 ASPG ADM5 PTENP1 SLC38A12 GALNT18 ENG ABC7-42404400C24.1 EEF1A1P3 NADK SAA2 CHDH ORM1 MPP2 LRRTM2 RP13-1032I1.10 CDK15 C9 RP1-283E3.4 CACNG8 ABCC6 MT1G
FGL1 AGAP3 AQP9 CARHSP1 TUBGCP3 HK2P1 NRF1 SLC17A9 KRTAP5-2 APOC2 TUBB4AP1 CLEC1B KASH5 PCDHB14 RP11-252I14.2 RP4-816N1.8 SEPTIN7P6 MPEG1 LECT2 RP11-49I11.3 RP11-567O18.1 CTAGE14P RP4-570O12.2 GAPDHP68 ZNF511-PRAP1
SLC10A1 PCDHGA11 RP11-763B22.3 ALDH8A1 C19orf67 NPIPB3 MRPL46 COL23A1 KRT8P34 ASB2 CYP21A2 TFAP2E CDHR2 HSPA8P14 TIPE2 ALDH4A1 CTD-2027I19.2 AMIGO3 TMEM198B ZSWIM7 RP11-235E17.2 DYNC1I2P1 RP4-583P15.15 OPLAH PTPRZ1
OTUB1 ATAD3B OR7E121P MST1P2 PLD2 ADAM1A GPT NMNAT2 CTSG HNF1A SSX7 KATNIP JOSD2 ACP5 AP1B1P1 AKR7L F12 SF3A3P1 KIF12 CYP2C19 SLC16A13 CD52 PTAFR SMG9 ATP2A3

Transcription factor: SOX14 (SRY-box transcription factor 14)
